# ZBTB44 (zinc finger and BTB domain containing 44)

Organism: Homo sapiens
Source: ChEA3 tissue library, muscle
Content: genes co-expressed with the factor in samples of this tissue

Co-expressed genes (300):
PPM1A PCMTD1 ANO5 PRKAA2 PYGO1 PPP1R3A RMND5A ZYG11B UBR3 SAR1B AC013461.1 SOS2 PTPN4 KIF1B PPP2R3A USP24 VWA8 USP25 USP13 KLHL31 KPNA4 ATP8A1 NR1D2 APPL1 DPP8
TDRD3 GCFC2 RPS6KA3 TXLNB B3GALNT2 SLCO5A1 RNF144B CMYA5 NR3C2 MRPS30 CLASP2 MYPN SPPL2A CUL5 SLC7A2 UBR2 KIAA0408 CPEB3 PLCL2 CIPC KLHL24 HECTD1 PDE4DIP ZNF41 MAP2K6
LMOD2 FBXO40 NEB EXOC6 FHIP1A ASB11 NEU3 ZNF33A KIAA0232 MIA2 PCM1 TNKS2 UBE3A SOX6 SIX4 EYA4 DDI2 EGF ESR1 SFMBT1 KAT2B PCBD2 SLC49A4 USP47 ZFYVE9
PATJ CDKAL1 SP4 USF3 RRAGD USP38 BOLL TRDN PHTF2 NDUFS1 LRRC2 MTMR10 PPARA FAM185A KLHL8 SYNJ2BP MYBPC1 SVIL SNX13 PDE7A C1orf21 ZFP3 MYOM2 FILIP1L BKGD
ZC3H6 NRAP NAA30 MBNL1 FBXW7 CLIP1 USP15 MTUS1 FOXN3 MPP7 REV1 BICRAL BRD10 THRB ASB14 FBXO34 ZNF25 ROCK2 TMEM170B ZNF680 CNOT4 CEP68 PAIP2B TMCC1 RP11-213G2.3
CCSER2 RALGAPA2 MYOT IKZF2 PKIA TTN DTNA GHR RASGRP3 FGGY PLCL1 TMEM38B F8 USO1 ELF2 SIM1 CACNA2D1 ADCY2 ZXDA ABCA5 PRKG1 CLCN4 ENAM PDLIM3 IDE
TAPT1 TMLHE GTF2IRD2B LIMCH1 NXPE3 TBX15 ACOX1 PPM1L HERC1 DMD CLPX DAPK2 HOMER2 ITGB6 FYTTD1 RABEP1 FSD2 AGL SLC16A10 CLASP1 EPM2A RP11-766F14.2 ZNF181 TOGARAM1 ATP1A2
ETFBKMT SMARCA2 LMOD3 RORA DYRK1A RAB21 NUDT3 C14orf39 N4BP2L2 CA3 PDE4D SLC9A2 BCL2 SESN1 RP11-345K20.2 AKAP6 NEK10 FBXO3 GOLGA4 DENND2C TUT4 SATB1 DENND1B CH17-472G23.4 HIPK3
TBC1D4 SSH2 CFL2 FXR1 KPNA3 VPS13A KALRN CEP350 AMY2B LYRM7 LONRF2 RALGAPA1 KLHL41 THAP9 ABCB4 ZNF252P FAF1 ARK2N AQP4 ATG14 UBE2G1 LRRC39 KBTBD12 DIS3L AFF1
RBL1 XK TTC21B EGLN1 ADRB2 PTGR3 ECPAS MTMR3 VPS13D ANKAR FHL1 UBN2 AKAP19 SMAD4 PPP3CC GPD1L KCNJ2 OXNAD1 SETBP1 MID2 AMPD1 ANKRD40 AGTPBP1 KIF13A TCAIM
DBT RCOR3 JAK2 OMA1 CACNA1S PRKCQ ANKRD39 CAB39 PIAS2 FEM1A GUF1 DNAJC16 OTUD7B LRRC30 GPHN WWP1 FSD1L PLA2G4C TPM3 RPP14 VEZT UNC13B MED13 HSDL2 RNF115
NAA50 CASQ1 STARD7 CUL4A GIN1 UBXN2A DTWD2 ZNF438 ZCCHC2 KPNA1 PM20D2 OTUD4 WDR7 ZC3H12C XIRP2 VEZF1 CEP85 PRKAR2A HLF ENPP4 FBXL17 OSBPL11 KBTBD2 TRMT2B KTN1
